Relations of Homo sapiens BSND in curated interaction databases, through Pathway Commons

BSND interacts with ACVR1B (BioGRID) [PMID 33961781]; ADIPOQ (IntAct/BioGRID) [PMID 32296183]; AKR1B1 (BioGRID) [PMID 33961781]; ANK3 (BioGRID) [PMID 33961781]; APOL2 (IntAct/BioGRID) [PMID 32296183]; APP (BioGRID) [PMID 21832049]; ARFIP1 (IntAct/BioGRID) [PMID 32296183]; ARL2 (IntAct) [PMID 18588884]; ARL3 (IntAct) [PMID 18588884]; ATP2C1 (BioGRID) [PMID 33961781]; BMP10 (IntAct/BioGRID) [PMID 32296183]; BMPR1A (BioGRID) [PMID 33961781]; CCP110 (BioGRID) [PMID 33961781]; CDIPT (IntAct/BioGRID) [PMID 32296183]; CERT1 (IntAct/BioGRID) [PMID 32296183]; COL4A5 (IntAct/BioGRID) [PMID 32296183]; COL8A2 (BioGRID) [PMID 32296183]; CSGALNACT2 (IntAct/BioGRID) [PMID 32296183]; CTC1 (BioGRID) [PMID 33961781]; CTSA (BioGRID) [PMID 32296183]; DNAJC11 (BioGRID) [PMID 33961781]; ECPAS (IntAct/BioGRID) [PMID 32296183]; FATE1 (BioGRID) [PMID 25416956]; GAD2 (IntAct/BioGRID) [PMID 32296183]; H3-4 (IntAct/BioGRID) [PMID 30021884].
BSND interacts with HIP1 (IntAct) [PMID 32814053]; HIP1R (BioGRID) [PMID 33961781]; HSPA2 (BioGRID) [PMID 33961781]; HSPA8 (BioGRID) [PMID 33961781]; IGFBP5 (IntAct/BioGRID) [PMID 32296183]; IQGAP3 (BioGRID) [PMID 33961781]; IQSEC1 (BioGRID) [PMID 33961781]; JAGN1 (IntAct/BioGRID) [PMID 32296183]; JAK1 (BioGRID) [PMID 33961781]; LAMP2 (IntAct) [PMID 32814053]; MAP7 (BioGRID) [PMID 33961781]; MAP7D1 (BioGRID) [PMID 33961781]; MYG1 (IntAct/BioGRID) [PMID 32296183]; NCAPD3 (BioGRID) [PMID 33961781]; NCAPG2 (BioGRID) [PMID 33961781]; PBX3 (IntAct/BioGRID) [PMID 32296183]; PLD2 (BioGRID) [PMID 33961781]; PLEKHG4 (BioGRID) [PMID 33961781]; PLK1 (BioGRID) [PMID 33961781]; PLSCR2 (IntAct/BioGRID) [PMID 32296183]; POM121 (BioGRID) [PMID 33961781]; POM121C (BioGRID) [PMID 33961781]; PTPN9 (IntAct/BioGRID) [PMID 32296183]; PTPRF (BioGRID) [PMID 33961781]; RHBDF2 (BioGRID) [PMID 33961781].
BSND interacts with RHPN2 (BioGRID) [PMID 33961781]; RNF11 (IntAct) [PMID 32814053]; SEL1L3 (BioGRID) [PMID 33961781]; SERPINH1 (IntAct/BioGRID) [PMID 30021884]; SH3GLB1 (IntAct) [PMID 32814053]; SLC30A8 (IntAct/BioGRID) [PMID 32296183]; SLC38A10 (BioGRID) [PMID 33961781]; SLC5A6 (BioGRID) [PMID 33961781]; SLCO4A1 (BioGRID) [PMID 33961781]; SLX9 (BioGRID) [PMID 33961781]; SMC2 (BioGRID) [PMID 33961781]; SPG21 (IntAct/BioGRID) [PMID 32296183]; STN1 (BioGRID) [PMID 33961781]; STX8 (IntAct/BioGRID) [PMID 32296183]; TBRG4 (IntAct/BioGRID) [PMID 32296183]; THAP4 (IntAct/BioGRID) [PMID 32296183]; TMEM200A (BioGRID) [PMID 33961781]; TMEM60 (IntAct/BioGRID) [PMID 32296183]; VAMP3 (IntAct/BioGRID) [PMID 32296183]; WFS1 (IntAct) [PMID 32814053]; ZFPL1 (IntAct/BioGRID) [PMID 32296183].